# Menin-associated histone methyltransferase complex

Organism: Homo sapiens
Source: Harmonizome dataset CORUM Protein Complexes
Set type: protein complex
Association: protein-protein complex associations from curated complexes
Measurement: association by literature curation

Genes (7):
WDR5, ASH2L, MEN1, POLR2B, RBBP5, KMT2B, DPY30

Link: http://mips.helmholtz-muenchen.de/genre/proj/corum/complexdetails.html?id=1254
